# Fraser syndrome 1

Organism: Mus musculus
Source: Alliance of Genome Resources disease annotations
Evidence codes: IEA electronic annotation

A Fraser syndrome that has material basis in homozygous or compound heterozygous mutation in the FRAS1 gene on chromosome 4q21.21.

Associated genes (1):
- Fras1 (Fraser extracellular matrix complex subunit 1): implicated via orthology, IEA based on FRAS1 (Hsa)

Identifier: DOID:0111405
Synonyms: CRYPTOPHTHALMOS SYNDROME; FRAS1-RELATED DISORDERS; FRASRS1
Parent terms: is a Fraser syndrome
